# formate dehydrogenase (cytochrome-c-553) activity

Organism: Escherichia coli K-12
Source: Gene Ontology annotations
Aspect: molecular function
Evidence codes: IEA electronic annotation

Catalysis of the reaction: ferricytochrome C-553 + formate = ferrocytochrome C-553 + CO2.

Genes annotated directly (2):
- fdnG (formate dehydrogenase N subunit alpha): enables, IEA
- fdoG (formate dehydrogenase O subunit alpha): enables, IEA

Identifier: GO:0047111
Parent terms: is a oxidoreductase activity, acting on CH or CH2 groups
